CREB3L4 (cAMP responsive element binding protein 3 like 4)
Homo sapiens, ChEA3 tissue library, heart

Content: genes co-expressed with the factor in samples of this tissue

Co-expressed genes (300):
PIH1D1, PDE6B, SUGP1, MTA3, PRCC, ZNF74, ING4, PDCD7, ZNF696, DNAJC17, NHEJ1, EIF3L, POLR2G, PRMT1, DALRD3, FANCE, GLMN, RPL18A, STYXL1, AURKA, RPS8, CCDC120, THYN1, RSL1D1, PFAS,
TRAIP, PRPF4, CLNS1A, NUDT10, SNRPD2, METTL9, PPFIA3, GARIN5A, SAE1, ZNF821, N4BP3, HNRNPC, RPL3, LIG1, RECQL5, ZNF830, PBDC1, ZNF691, BTG3, POLDIP3, KMT5C, NLE1, IP6K2, SLC25A13, HMGB2,
RHNO1, RNF25, RCC1, TRNAU1AP, SVOPL, TFAP4, BUB1, ZNF589, POC1A, NTHL1, IFT27, EEF1B2, TOP6BL, HNRNPLL, POLE2, SLC35D2, PDE9A, ELOVL6, QARS, ZNF775, CELF5, TOP1MT, CHCHD6, TDP1, VPS37D,
NSUN7, CNTROB, RPS13, GMDS, ACTR5, SNRPA, LRRC45, BCL2L11, RPS2, LLGL2, RPS6KA1, GCHFR, PLS1, TFAM, GMNN, RAB34, SLC2A8, SSRP1, CCNK, SF3B2, ADD2, ZNF263, RPL10A, AKR1A1, MTF2,
ZNF212, TOR2A, PATZ1, ZNF48, EXOSC2, SPOUT1, NFKBIE, CCDC9, GSTP1, CSTF2, RPS27, HELQ, CKS2, PRKRIP1, BBS4, SLC8A2, LTA4H, TRIM28, FGD1, GGT1, REEP4, TRIM6, MLST8, NFRKB, RPL14,
RHPN1, CDKN3, RPS6, TIMM13, TGIF2, KHDRBS1, RTKN, ANKZF1, CEBPZ, HAUS1, ANAPC15, C14orf119, RNASEH2A, IST1, AKAP8L, SLC26A6, BEX1, RPL27, HMGB3, CCT4, XRCC6, PIF1, TMEM25, NPM3, EIF3F,
KHK, ODAD4, MAP7, GPRASP3, RPL18, UNG, FANCF, RPL13A, GDAP1, PHF13, PCNA, NUDT11, THOC6, RPS20, ZNF2, COP1, CCAR2, BCL2L12, CHEK2, KIF2C, TXLNG, ZNRD2, KDM2B, CCNB1IP1, RFXANK,
DNAAF2, RPL12, ZWINT, MCM7, RPS29, THG1L, TCF3, GALNT8, PDRG1, PTTG1, TMC4, MAGOH, SNX2, DHX34, AGPAT4, RPL22, NET1, PIMREG, TUBA5P, PARN, ERH, CHST8, CNOT3, TMEM234, AFMID,
RND2, CAD, B9D1, PUSL1, EXOC2, CENPH, RPS18, DEAF1, AIRIM, POLA2, RPP30, MCM2, CFDP1, INCENP, FDXACB1, PHF5A, SPIN2B, NOLC1, UBE2K, DDX39B, RBM15B, TOE1, FAM76B, SPAG7, ATXN10,
TMEM9, PRPSAP2, RPGRIP1, U2AF1L4, KPNA2, BRD2, NIPSNAP1, HROB, SPPL2B, TRERF1, YPEL1, CACNA2D2, RDH11, EAPP, C19orf81, GYG2, EIF3E, COPG2, VSIG10L, LIPT2, RPS24, COPS7B, RPS7, NPY1R, IMPDH2,
SMG8, WDR4, HMGN5, PLCXD1, GPC2, SVBP, MSI1, PTPRA, TRAPPC2L, APEH, MMS19, SETDB1, EFTUD2, ALKBH4, NUP62, IWS1, DSN1, GGCT, RCOR2, TTC9C, TRIML2, YBX2, MCM6, IFT140, USP11,
LSM2, PAFAH1B3, NELFA, HTRA2, PSRC1, ALYREF, SNRPB, CHERP, CDCA4, VAV2, PRDM8, POLL, TTC39C, PAPOLG, SV2A, LPAR2, ZNF446, GRID2IP, RPL24, ZNF517, BUD13, ZNF34, EEF1A1, RASL11B, VASH2
